developmental and epileptic encephalopathy 57
Homo sapiens, Alliance of Genome Resources disease annotations

A developmental and epileptic encephalopathy characterized by onset in the first days or months of life of refractory multifocal seizures, global developmental delay with hypotonia, variably impaired intellectual development, and poor or absent language that has material basis in heterozygous mutation in the KCNT2 gene on chromosome 1q31.

Identifier: DOID:0080284
Synonyms: DEE57; early infantile epileptic encephalopathy 57; EIEE57; KCNT2-RELATED DISORDER
Parent terms: is a early infantile epileptic encephalopathy; is a autosomal dominant disease; is a developmental and epileptic encephalopathy
Evidence codes: IAGP association of genotype and phenotype

Associated genes (1):
- KCNT2 (potassium sodium-activated channel subfamily T member 2): implicated, IAGP
